THAP10 human tf ARCHS4 coexpression
Homo sapiens, Enrichr library ARCHS4 TFs Coexp

Set type: genes whose expression correlates most with the named gene across public RNA-seq samples
Resource: http://amp.pharm.mssm.edu/archs4

Genes (299):
REEP1, RP11-15K19.2, ARL13B, TXNDC16, PPP2CA, GOLGA2P9, ABCA11P, GIN1, PARP2, NLGN4Y, BCHE, GCSHP5, CHAC1, ATAD5, WDR47, INVS, CIBAR1, ZNF714, ZNF79, STARD3NL, CCP110, DDX51, PNMA1, ZNF573, DPYSL5,
TOLLIP, C6orf141, MTCP1, PSPHP1, HDAC2, PCDHB2, RAE1, USP11, IPO9, DEXI, CEP290, SGO1, RP11-288E14.2, ATXN10, DSTN, NAP1L3, KLHL23, RP11-52B19.1, WSB1, PAN2, TMEM237, RAB6A, RASSF4, GCSH, MAPK8,
FRRS1, RPP38, NUTF2, RTN1, RAN, FXYD6, TUBB2A, OVOS2P, COPS8, RP11-599J14.2, LDHB, KIFBP, HELLS, SAE1, MAP2, MORF4L1, RP4-713B5.2, RP11-551L14.8, FNBP1L, ROR2, GET1, ADNP, ZNF501, ACAT2, BMS1P10,
DCTN6, GABRA2, NCAN, ARMCX2, SRSF12, RPL7L1P3, MN1, RO60, BLCAP, BTBD10, JPT1, ZDBF2, TTC33, XRCC1, PAQR4, BTF3L4, NRSN2, FAM90A1, YWHAQ, XRCC2, BMERB1, IPO5, ELMOD2, TRIM36, UBE2V2,
PHYHIPL, RTL8C, ZKSCAN2, FRMD7, CH17-140K24.5, ZCWPW1, ACBD5, EXOC5, FZD3, PARD3B, SGCB, FEZ1, SLC16A14, RTN3, TUBA1B, VBP1, RP11-162A12.3, FBXO5, ATP5F1B, UBE2E2, PREPL, PTPRZ1, GOLGA2P7, NUDT11, RFX4,
CDCA2, SQLE, RDM1, GSTA4, RP1-290F12.3, MACROH2A2, KCNJ14, PCBP4, CNTNAP4, MZT1, VPS26AP1, NT5C3B, ZNF807P, SPIN1, PGBD1, KLHL9, IGSF21, PPIL1, PURG, FAM199X, MORC2, FAM90A11, SUCLA2, ZNF730, CSTF3,
ANKRD26, TSPAN5, SUV39H2, TMEM184C, SLC9B2, CKB, RP11-726G1.1, PTGES3, PDPN, ZNF558, MACIR, WDHD1, MTND5P1, CSNK1G3, BBS7, RP11-436M15.1, KLHL7, SYBU, ELOVL4, RPS23P10, TUBB2B, RANBP17, TIMMDC1, BZW1, SEMA3A,
MPPED1, TEX56P, TSPAN3, HSF2, CCT2, RGMB, GDAP1, BRCA1, FBXO21, WDR48, NUSAP1, RP11-17M15.2, SMC3, ZNF879, CDC42EP4, APBB2, NXT1, LANCL1, G2E3, TUBB2BP1, CRMP1, HMGCS1, CSPG5, SNX4, CALM2,
CSE1L, RP11-266K4.1, SMC6, WASF1, PDCD6IPP1, CNN3, HMGCR, PGAM1, MAGEH1, CABLES2, MRFAP1, ARL6IP1, COPS6, STAU2, RCN2, TRIM2, DEPDC1, HMGN1P3, PPP2R1A, SYT11, TMTC2, ZNF266, ENO2, LCA5, BNIP3,
DOK5, FAM13C, CIAO2A, MLLT11, BCL2L2-PABPN1, FANCL, VPS26A, AASDHPPT, RAB1A, RAB2A, RP11-357G3.2, SLCO1C1, UBQLN2, PPP2R3C, ALAS1, CBX5, ZNF883, LDLRAD3, RP11-677M14.6, MLF1, RPUSD4, SLC9A6, LRFN5, EID1, RDH11,
ENOPH1, RP4-765C7.2, ZNF528, MOB4, TUBB3, IMPACT, DDIAS, EPHB1, NAT14, TSTD2, MRPS21P8, LIN7A, HNRNPDL, PSRC1, SLC9A8, SERINC1, PTP4A1, TUBB, NUDCD3, HACD3, CIR1P2, RP5-828K20.1, CNTNAP3P2, MAGED2, ZNF606,
HS6ST2, UTP20, POLR3B, FAM216A, PFN2, CCDC74B, MAGED4B, SRP9, PCDHB16, SIGMAR1, PJA1, CTNNA2, DCUN1D5, TUBA1A, HSDL1, INTS6L, CDCA8, SOX6, MBIP, GLYATL1P2, NGRN, STX18, CCDC34, MAGED1
